Gene list: 15721472-76genes
Species: Homo sapiens
Database: Harmonizome dataset GeneSigDB Published Gene Signatures
Study: PMID:15721472
Link: http://genesigdb.org/genesigdb/signaturedetail.jsp?signatureId=15721472-76genes
Set type: PubMedID
Association: gene-PubMedID associations by PubMedID of publication reporting gene signature
Measurement: association by data aggregation

Genes (66):
- COL2A1 (collagen type II alpha 1 chain)
- CNKSR1 (connector enhancer of kinase suppressor of Ras 1)
- SUPT16H (SPT16 homolog, facilitates chromatin remodeling subunit)
- PLK1 (polo like kinase 1)
- BICD1 (BICD cargo adaptor 1)
- ARHGDIB (Rho GDP dissociation inhibitor beta)
- NEURL1 (neuralized E3 ubiquitin protein ligase 1)
- PARP4P2 (poly(ADP-ribose) polymerase family member 4 pseudogene 2)
- MYRF (myelin regulatory factor)
- FKBP2 (FKBP prolyl isomerase 2)
- MMP23B (matrix metallopeptidase 23B)
- CD44 (CD44 molecule (IN blood group))
- ZSWIM8 (zinc finger SWIM-type containing 8)
- EEF1A2 (eukaryotic translation elongation factor 1 alpha 2)
- ZCCHC8 (zinc finger CCHC-type containing 8)
- ACACB (acetyl-CoA carboxylase beta)
- TESPA1 (thymocyte expressed, positive selection associated 1)
- YIF1A (Yip1 interacting factor homolog A, membrane trafficking protein)
- ETV2 (ETS variant transcription factor 2)
- NCAPG2 (non-SMC condensin II complex subunit G2)
- CEP57 (centrosomal protein 57)
- MYH2 (myosin heavy chain 2)
- CCNE2 (cyclin E2)
- ZFP36L2 (ZFP36 like 2 zinc finger CCCH-type)
- ANAPC15 (anaphase promoting complex subunit 15)
- GTSE1 (G2 and S-phase expressed 1)
- EIF4EBP3 (eukaryotic translation initiation factor 4E binding protein 3)
- SLC35A1 (solute carrier family 35 member A1)
- SMC4 (structural maintenance of chromosomes 4)
- C3 (complement C3)
- PPP1CC (protein phosphatase 1 catalytic subunit gamma)
- KPNA2 (karyopherin subunit alpha 2)
- H4C8 (H4 clustered histone 8)
- NEFL (neurofilament light chain)
- POLQ (DNA polymerase theta)
- BCL2L14 (BCL2 like 14)
- DUSP4 (dual specificity phosphatase 4)
- ACOT11 (acyl-CoA thioesterase 11)
- TNFSF10 (TNF superfamily member 10)
- MAP4 (microtubule associated protein 4)
- OR12D2 (olfactory receptor family 12 subfamily D member 2)
- PGAP6 (post-GPI attachment to proteins 6)
- CBX3 (chromobox 3)
- TACC2 (transforming acidic coiled-coil containing protein 2)
- ZNF362 (zinc finger protein 362)
- TNFSF13 (TNF superfamily member 13)
- GOLM1 (golgi membrane protein 1)
- AP2A2 (adaptor related protein complex 2 subunit alpha 2)
- PSMC2 (proteasome 26S subunit, ATPase 2)
- GAS2 (growth arrest specific 2)
- LST1 (leukocyte specific transcript 1)
- UCKL1 (uridine-cytidine kinase 1 like 1)
- CAPN2 (calpain 2)
- IL18 (interleukin 18)
- FEN1 (flap structure-specific endonuclease 1)
- CLN8 (CLN8 transmembrane ER and ERGIC protein)
- ORC3 (origin recognition complex subunit 3)
- FUT5 (fucosyltransferase 5)
- ATAD2 (ATPase family AAA domain containing 2)
- CENPU (centromere protein U)
- GABRQ (gamma-aminobutyric acid type A receptor subunit theta)
- METTL25B (methyltransferase like 25B)
- PHF11 (PHD finger protein 11)
- ABLIM1 (actin binding LIM protein 1)
- GFOD2 (Gfo/Idh/MocA-like oxidoreductase domain containing 2)
- RFX7 (regulatory factor X7)
